# Hist1h1c (H1.2 linker histone, cluster member)

Organism: Mus musculus
Source: RegNetwork

Targets (6):
- Bub1b (BUB1B, mitotic checkpoint serine/threonine kinase)
- Cdk2 (cyclin dependent kinase 2)
- Cdk4 (cyclin dependent kinase 4)
- Epop (elongin BC and polycomb repressive complex 2 associated protein)
- Nasp (nuclear autoantigenic sperm protein (histone-binding))
- Pou5f1 (POU domain, class 5, transcription factor 1)
